# MAP kinase tyrosine phosphatase activity

Organism: Candidozyma auris
Source: Gene Ontology annotations
Aspect: molecular function
Evidence codes: IEA electronic annotation

Catalysis of the reaction: MAP kinase tyrosine phosphate + H2O = MAP kinase tyrosine + phosphate.

Genes annotated directly (1):
- B9J08_000307: enables, IEA

Identifier: GO:0033550
Synonyms: tyrosine-specific MAP kinase phosphatase activity
Parent terms: is a protein tyrosine phosphatase activity; is a MAP kinase phosphatase activity
